glycerophosphocholine phosphodiesterase activity
Xenopus laevis, Gene Ontology annotations

Catalysis of the reaction: H2O + L-1-glycero-3-phosphocholine = glycerol-3-phosphate + choline.

Identifier: GO:0047389
Parent terms: is a phosphoric diester hydrolase activity
Aspect: molecular function
Evidence codes: IEA electronic annotation

Genes annotated directly (2):
- gpcpd1.L (glycerophosphocholine phosphodiesterase 1 L homeolog): enables, IEA
- gpcpd1.S (glycerophosphocholine phosphodiesterase 1 S homeolog): enables, IEA
